Organism: Drosophila melanogaster
Source: Alliance of Genome Resources curated wild-type expression

Genes expressed here (1):
- exex (extra-extra): (pupal stage P6, in situ reporter) PMID:27168166; (adult stage, in situ reporter) PMID:27168166; 1 more

Structure: adult persistent motor neuron
Motor neuron of the adult that has persisted from the larva, usually with some remodeling (Banerjee et al., 2016).
Identifier: FBbt:00047487
Synonyms: persistent larval motor neuron
Parent terms: is a adult motor neuron; is a primary motor neuron
Child terms with annotated genes: adult persistent motor neuron 14-Ib A1 (1); adult persistent motor neuron 14-Ib A2 (1); adult persistent motor neuron 30-Ib A1 (1); adult persistent motor neuron 13-Ib A1 (1); adult persistent motor neuron 13-Ib A2 (1); adult persistent motor neuron 13-Ib A3 (1); adult persistent motor neuron 12-Ib A1 (1); adult persistent motor neuron 12-Ib A2 (1)
